GO term: positive regulation of transmembrane receptor protein serine/threonine kinase signaling pathway
Species: Homo sapiens
Database: Gene Ontology annotations
Description: Any process that increases the rate, frequency, or extent of the series of molecular signals generated as a consequence of a transmembrane receptor serine/threonine kinase binding to its physiological ligand.
Identifier: GO:0090100
Synonyms: positive regulation of transmembrane receptor protein serine/threonine kinase signalling pathway
Parent terms: is a positive regulation of signal transduction; is a regulation of transmembrane receptor protein serine/threonine kinase signaling pathway
Regulates: positively regulates cell surface receptor protein serine/threonine kinase signaling pathway
Child terms with annotated genes: positive regulation of transforming growth factor beta receptor signaling pathway (32); positive regulation of BMP signaling pathway (36); positive regulation of activin receptor signaling pathway (4); positive regulation of SMAD protein signal transduction (42)
Aspect: biological process
Evidence codes: IEA electronic annotation

Genes annotated directly (2):
- GDF2 (growth differentiation factor 2): involved in, IEA
- TGFBR3 (transforming growth factor beta receptor 3): involved in, IEA

Further genes annotated to more specific terms (102):
- SNW1 (SNW domain containing 1)
- CDH5 (cadherin 5)
- LOC283683 (uncharacterized LOC283683)
- ADISSP (adipose secreted signaling protein)
- BMP6 (bone morphogenetic protein 6)
- KCP (kielin cysteine rich BMP regulator)
- KIAA0319 (KIAA0319)
- FLCN (folliculin)
- CITED1 (Cbp/p300 interacting transactivator with ED-rich tail 1)
- ELAPOR2 (endosome-lysosome associated apoptosis and autophagy regulator family member 2)
- TTK (TTK protein kinase)
- MIR20A (microRNA 20a)
- MYOCD (myocardin)
- NGLY1 (N-glycanase 1)
- ATOH8 (atonal bHLH transcription factor 8)
- GDF6 (growth differentiation factor 6)
- ACVR1 (activin A receptor type 1)
- GDF5 (growth differentiation factor 5)
- SOX11 (SRY-box transcription factor 11)
- BMPR2 (bone morphogenetic protein receptor type 2)
- PPP1R8 (protein phosphatase 1 regulatory subunit 8)
- FBXL15 (F-box and leucine rich repeat protein 15)
- SLC2A10 (solute carrier family 2 member 10)
- NOTCH1 (notch receptor 1)
- NUP93 (nucleoporin 93)
- THBS1 (thrombospondin 1)
- NUMA1 (nuclear mitotic apparatus protein 1)
- TWSG1 (twisted gastrulation BMP signaling modulator 1)
- JAK2 (Janus kinase 2)
- PSG9 (pregnancy specific beta-1-glycoprotein 9)
- ACVR1B (activin A receptor type 1B)
- BMP4 (bone morphogenetic protein 4)
- FERMT1 (FERM domain containing kindlin 1)
- TGFBR1 (transforming growth factor beta receptor 1)
- SDCBP (syndecan binding protein)
- ACVRL1 (activin A receptor like type 1)
- DAB2 (DAB adaptor protein 2)
- CREBBP (CREB binding lysine acetyltransferase)
- NODAL (nodal growth differentiation factor)
- ACVR2A (activin A receptor type 2A)
- CITED2 (Cbp/p300 interacting transactivator with ED-rich tail 2)
- ZNF423 (zinc finger protein 423)
- GDF11 (growth differentiation factor 11)
- KCNQ1OT1 (KCNQ1 opposite strand/antisense transcript 1)
- GIPC1 (GIPC PDZ domain containing family member 1)
- AMH (anti-Mullerian hormone)
- SMAD4 (SMAD family member 4)
- GOT1 (glutamic-oxaloacetic transaminase 1)
- BMP5 (bone morphogenetic protein 5)
- RNF111 (ring finger protein 111)
- TBX20 (T-box transcription factor 20)
- ING2 (inhibitor of growth family member 2)
- SMAD3 (SMAD family member 3)
- PRAL (p53 regulation associated lncRNA)
- BMP2 (bone morphogenetic protein 2)
- ZEB2 (zinc finger E-box binding homeobox 2)
- LRG1 (leucine rich alpha-2-glycoprotein 1)
- GDF7 (growth differentiation factor 7)
- CDKN2B (cyclin dependent kinase inhibitor 2B)
- SMAD2 (SMAD family member 2)
- HSP90AB1 (heat shock protein 90 alpha family class B member 1)
- GLCE (glucuronic acid epimerase)
- BMPR1A (bone morphogenetic protein receptor type 1A)
- ACVR2B (activin A receptor type 2B)
- MIR30B (microRNA 30b)
- CSNK2B (casein kinase 2 beta)
- SH2B1 (SH2B adaptor protein 1)
- FKBP8 (FKBP prolyl isomerase 8)
- HES5 (hes family bHLH transcription factor 5)
- BMP10 (bone morphogenetic protein 10)
- STK11 (serine/threonine kinase 11)
- BMPER (BMP binding endothelial regulator)
- MEN1 (menin 1)
- SCUBE3 (signal peptide, CUB domain and EGF like domain containing 3)
- PARP1 (poly(ADP-ribose) polymerase 1)
- ARK2C (arkadia (RNF111) C-terminal like ring finger ubiquitin ligase 2C)
- UBE2O (ubiquitin conjugating enzyme E2 O)
- TGFB2 (transforming growth factor beta 2)
- TGFBR2 (transforming growth factor beta receptor 2)
- CRB2 (crumbs cell polarity complex component 2)
- INHBA (inhibin subunit beta A)
- MIR140 (microRNA 140)
- ILK (integrin linked kinase)
- CDKN1C (cyclin dependent kinase inhibitor 1C)
- GATA4 (GATA binding protein 4)
- TGFB3 (transforming growth factor beta 3)
- CCN1 (cellular communication network factor 1)
- HIPK2 (homeodomain interacting protein kinase 2)
- SMAD5-AS1 (SMAD5 antisense RNA 1)
- EP300 (EP300 lysine acetyltransferase)
- KDR (kinase insert domain receptor)
- TGFB1 (transforming growth factor beta 1)
- FOXD1 (forkhead box D1)
- SULF1 (sulfatase 1)
- TGFB1I1 (transforming growth factor beta 1 induced transcript 1)
- ENG (endoglin)
- BMP7 (bone morphogenetic protein 7)
- NRROS (negative regulator of reactive oxygen species)
- RBPJ (recombination signal binding protein for immunoglobulin kappa J region)
- TSC22D1 (TSC22 domain family member 1)
- MIR21 (microRNA 21)
- HFE (homeostatic iron regulator)
